Organism: Homo sapiens
Source: GTRD 20.06 (part 4 of 5)
Method: at least one ChIP-seq meta-cluster of the factor in the promoter, -1000 to +100 bp from the transcription start site

Bound genes, continued:
ADGRF3, MMS19, ENSG00000270623, NME2, ENSG00000242992, EMC3, SESN3, MAGI2-AS3, KRT18P41, SST, PFKP, PNPLA8, PIR, RPPH1, NCAM2, AC098828.2, PPA1, BRD3OS, ENSG00000158169, GK3, ATXN3, DISP3, ENSG00000283010, FST, MGLL,
LARP1, LINC01072, PGBD5, ACTR8, DTWD1, GTF2IRD2B, KIF16B, TMEM60, STARD3NL, AC074286.1, RSAD1, RNU6-288P, ADAM29, AC078929.1, CHROMR, TMA7B, TAF15, LMBRD1, MIR181D, CMTM6, AL772202.1, BRAT1, AC018761.4, EPS8L1, ENSG00000253669,
SHMT1, SEMA6D, NACA4P, MICOS13, ENSG00000259259, SPATA33, TMEM68, RPS29, VIPAS39, AGFG2, SSR1, MIR5582, DHRS11, ENSG00000235647, RTL8C, RRP8, ATP7B, RIF1, CDC25A, ELAC1, ENSG00000279036, MRPS31, VCP, TRBV8-1, FBXO30,
PBRM1, PPP1R1C, TMEM242, HYI, KLC4, FAM13A, PABPC4L, CST3, PLEKHN1, SNORA21, LINC03100, TSTD1, AUH, KCNS3, ENSG00000156273, FAM174A-DT, TM2D1, PEDS1-UBE2V1, TTC21A, ZSWIM4, CCDC9, RAG1, LOC101926964, ENSG00000251342, OAZ2,
ENSG00000256646, TRIM32, RIC8B, ENSG00000244036, ENSG00000237612, ZNF708, TMCC2, GLT8D1, BACE1, SSH2, SLC1A5, LINC01559, TOM1, TMED5, CENPW, WDR76, ULK2, FOXK1, RGL1, DUSP8, PRKCI, OVCA2, GLRX3, ENSG00000231588, PMS2CL,
REL, CCDC25, TRAPPC13, CCDC142, RPL27A, MARK2, ANKAR, ESRRG, ATP8B1-AS1, OPRL1, SYCE3, MSL3, ENSG00000237753, AHCTF1, ENSG00000215838, TMEM87A, TOP2B, AC025183.3, PLGRKT, DSTNP2, LRRC52-AS1, HEATR6, TOX-DT, NORAD, FRMD3-AS1,
RAD18, ATP5PO, GNB2, SIDT1, ATXN7L3B, SRPK2, SDHAP4, HTR5A, AL162311.3, VGLL3, SEC24B, SSBP2, C2CD2, SLC25A12, MRPL32, THOC6, AC098850.2, RALGPS1, SMDT1, PLAGL2, ENSG00000215006, S100A11, MIR5687, ENSG00000270775, PLCD1,
DSCAM-AS1, STAR, NR2F6, TEX14, LRRC9, FANCI, TNS1-AS1, AC127496.2, IQCC, ENSG00000254607, ZNF324, ENSG00000232912, NDUFB2, MCTP2, CREB3L3, AC125613.1, MED15, LINC01191, RCE1, CCNE2, TENT5D, UBE2Q2P13, STC1, STK38L, FAM156A,
RNU6-92P, UBXN1, GJC1, RAD1, VSX1, ENSG00000249600, DCAF17, FYCO1, SORL1, RNA5SP283, ABCD1, ENSG00000271680, RPL13P5, RAB18, AL050327.1, SPTB, MGAT4C, RNU6-501P, AC093752.2, RNPEP, LINC02777, LOC729998, HEYL, ENSG00000213383, EMP2,
ENSG00000233937, ENSG00000267312, GNG5B, ZC3H4, TRIP11, LIPT1, STRIP1, ENSG00000232273, OPLAH, THAP9-AS1, VEPH1, NDUFAF6, ICE2, DNAAF9, NUP93-DT, MPIG6B, HNRNPA1, ENSG00000232791, CRIP2, SF3B6, PARP2, TTC32, VPS53, AL158835.2, ENSG00000259171,
RNU6-910P, ANKRD13B, ZNF414, AC090607.5, NEMP2-DT, HOXD9, SNHG32, ENSG00000225741, NEAT1, QTMAN, WDR11-DT, ENSG00000250519, LINC02248, AP000911.1, GAPVD1, VPS54, FADD, LINC01962, OSBP, DCLRE1C, MT-ATP6, DYNLL2-DT, ETV3, CLEC1A, TCF7L1,
MAHAC, UBE2I, KIAA0753, CCDC61, MIR3153, AL138995.1, OTUD6B, SLC39A10, RALBP1P1, ENSG00000234607, ZNF213-AS1, CNEP1R1P1, BAIAP2L1, ENSG00000275198, SMPD1, PKD1P6, GPAT4, EDRF1, ENSG00000223436, AC011611.2, SBNO1-AS1, PON3, ENSG00000215007, CAPN3, ABCD4,
ENSG00000269921, SLF1, AUP1, SRP19, PPCDC, PBX3, ENSG00000250030, ANXA9, AC025154.1, PARVB, PSRC1, PDZK1IP1, LOC105370532, ENSG00000233805, H2AC10P, SNX3, PML, SPRYD4, RANBP10, ENSG00000225746, CCDC88B, ISG20L2, LMTK2, ENSG00000267604, C5orf63,
RASGRP2, C17orf67, TMUB2, PEMT, HIPK2, NF1, ENSG00000254151, SLX4, TUFM, ASF1A, RCAN1, SUCLG2-DT, BAG3, RALGAPB, TXNDC15, GPR19, AP5S1, ENSG00000260526, SMC4, IQANK1, APOLD1, ENSG00000255606, PPP6C, H1-4, ZBBX,
IGF2R, KDM4D, MIR7973-1, NDFIP2, IK, AC135048.2, TRBV6-1, RAD21-AS1, AL391097.2, JAK3, GREB1, BPGM, DOP1B, ENSG00000262235, CISTR, DVL2, ENSG00000225259, RFPL2, RAB20, NRAS, ENSG00000244627, USP38, CEP85, ENSG00000257379, TOM1L1,
ZNF212, ATF6B, MIR648, U2SURP-AS1, RPL27, AC015712.1, METTL9, KDM7A, ADNP-AS1, BSN, ENSG00000236580, SAFB, TRIM52, PLEKHB1, POM121, SOWAHC, DCP2, PRKAB1, RHOXF1P2, ACTR3C, ENSG00000260000, OBSCN-AS1, ENSG00000272195, TAFA2, SAMD4B,
CHCHD5, NFASC, ARMC6, GPS2, SLC4A1AP, PLTP, CNN1, AC025752.1, LOC124902815, SLC38A9, HOXA-AS3, LOC100420423, TSC1, RN7SL794P, H3C4, TTC5, ENSG00000223508, TSLP, CNIH3, HTR2A, LINC00605, ENSG00000264431, MAPK1, NLRX1, ZFYVE28,
CRY2, DCTN6, PREX1, ENSG00000215447, IVNS1ABP, GFM1, LOC339666, SMG1P3, STK17A, ENSG00000267346, IL15RA, ENSG00000230641, RSF1, ENSG00000280987, ENSG00000237979, LZTS3, LINC02408, ANAPC2, FOXP4-AS1, EPHX1, PDGFRA, AC004895.1, A2M-AS1, IFNGR1, KATNIP,
U2SURP, AC103564.1, ZNF623, AMN1-AS1, ENSG00000241228, TRAPPC3, DUSP23, ACVR1, SMARCD2, COMMD8, LINC02950, NMD3, AC007566.1, CYB5R5, OTULIN, NBR2, EIF5, AP001619.1, RNU6-283P, SRR, RALGPS2, UBE4A, MANBAL, H2BC21, ENSG00000214439,
MED9, NDUFV2-AS1, AC245014.1, NCR1, COX6A1, L3HYPDH, LINC02774, ATOSA, ENSG00000261242, TEX30, SORCS2, EIF2B5, DCPH1, RPS10-NUDT3, AVIL, PPP1R10, CALM1, EWSR1, ENSG00000200832, XTBD1, SLC16A14P1, PIN4, RNU6-145P, ENSG00000225914, SEMA6A-AS1,
ENSG00000255508, RNF151, MTA2, EPHA1, PLK4, NPLOC4, KALRN, DSCR9, ANKS3, SLC37A3, VSNL1, MTF1, PIGG, ENSG00000257954, AL138831.1, TEDC1, FAM13C, ENSG00000270799, PPIP5K2, RAB11B-AS1, CRKL, ENSG00000226142, TVP23C, BEAN1, TGS1,
AC008406.3, RUSF1-DT, ENSG00000242737, SLC35G1, LEP, ATXN1L, CTDP1, RNU5A-1, CSK, ATG4A, UBXN11, ABHD13, SNORA16A, SNX21, VPS13B-DT, FIRRE, ENSG00000268230, NDUFV2P1, MIR4265, ENSG00000283563, AC022784.6, SNAP25-AS1, SETD6, HIGD2B, H1-8,
ZMYND8, ATXN7L3, REXO1, CALY, MAGI1, ZNF821, IMPA1, SNORD13, RPL38, NEU3, TXNRD2, SULF2, ZBTB34, NUP205, EXOC4, CFAP20, LOC105369728, DPH1, AP1G2, TEX26, ENSG00000279002, ENSG00000237669, LOC105372107, MIR4318, GAS2L3,
LOXHD1, CXCR4, ATP2B3, AC079174.1, KBTBD11, HUWE1, ENSG00000281162, KLHL31, TMC4, LDB1, DYNC1H1, RNU7-49P, GRAMD2A, ARSB, ENSG00000257489, MAP3K13, GUSBP1, ENSG00000223768, AP001062.2, ENSG00000237352, TMEM37, PSMB3, MAP3K5, H1-5, GSTM4,
POLR2J3-UPK3BL2, SYT14, LOC107986277, RBPMS-AS1, ENSG00000245322, FKBP3, LINC01201, BLCAP, ENSG00000272384, VCL, FLI1, ENSG00000265888, DYNLRB2, ENSG00000237436, DEPDC1B, GLIS2, AC011468.5, VPS28, CEP19, ENSG00000229407, RPS27AP12, RHBDF2, ENSG00000253549, ERP27, ERC1,
LYN, TRAPPC4, MT-TA, SLC26A11, SFTA2, DDX43P3, DIPK2A, PDLIM4, ENSG00000260572, CNIH3-AS2, GFOD3P, PARP1, RAPGEF3, ABHD11, RPS16, RABL2B, EPDR1, CCAR1, KLHL28, JPX, COPS8-DT, EGFLAM-AS5, CHMP4C, ZNF557, LINC02166,
STX18-AS1, CIC, TGFB2, CPNE1, RPS6KB1, PI4KA, ENSG00000226040, LAS1L, ZNF433-AS1, DIRAS2, MIGA2, VPS13C, LSG1, IMMP1L, TRA2B, RIMBP2, ENSG00000238058, RDM1, ZNF761, WDR1, SNX27, SNX8, SNORD83A, GAN, ENSG00000267422,
NOL8, ENSG00000269026, AC008966.2, TTLL11, OCSTAMP, UBE2V1P4, SQSTM1, POT1, NEK4, UBE2M, ZW10, TMEM184B, PNMA8A, DEFB109F, MAML1, HNRNPH3, AC007540.1, AC007375.3, AC022447.7, TMEM102, DNAJB12, GCA, USHBP1, FNIP1, NR3C1,
TBC1D2, MGME1, CNTNAP2, ERMAP, DPH5-DT, CLDND1, ENSG00000250159, BRINP3, ACTE1P, LOC124902727, ASB8, TMBIM4, PLK5, AC106789.1, TRPA1, ATAT1, GPATCH2, PSG4, MAFA, ENSG00000272897, PGBD2, LTBP3, EIF4E2, SEC16A, PGM3,
ETFRF1, TRMT61B, MAP4K5, TDG, AC040963.1, SNORD15A, ENSG00000225282, AC027449.1, PELI2, PLXNA1, PTMAP5, LLPH-DT, DR1, USP45, ANXA2, STK10, AC078846.1, KLLN, B3GAT1-DT, TRIM25, SCAMP1, ENSG00000223559, OSBPL10, C20orf203, IFT57,
UTRN, AL136131.2, LOC124903629, ZNF334, BNIP3, GPATCH11, LOC102724087, LMO7-AS1, ENSG00000226967, DLG1, ARHGAP4, VAMP4, CRYBA4, TMEM14B, HTATSF1, MIF, NAV1, MVK, ZFP1, SAE1, ENSG00000233661, DEPDC5, GDPD5, SLC39A6, SNORD27,
TUBB4B, UBALD1, CCNB2, DLX2, ENSG00000275945, TIGD4, GRID2, CRAMP1, ROCK1P1, LINC02846, BMAL2, ANKRD13A, CCDC88A, AL354892.1, LIG4, TAX1BP3, ENSG00000253213, AL135999.3, RNU6-73P, ENSG00000238018, COL6A2, INPP5E, LOC100421126, ZNF25-DT, AP001469.2,
ZNF605, FMR1-AS1, ENSG00000224086, ENSG00000231304, SOCS7, PARP3, ENSG00000233797, HNRNPF, APLP2, UCK1, ANKRD36BP2, IPPK, CADM4, AKR1B1, ENSG00000255642, TFB2M, CHCHD10, ANKRA2, TRPV5, WASF2, ENSG00000241889, TPBG, ATP6V1C1, LOC124907725, RN7SL471P,
TOMM40, SPAG16, DOP1A, TBCD, DENND11, RBL1, AC006205.1, SYVN1, AP001107.3, GNG7, EFL1, EBLN3P, ZNF180, CATSPER2P1, FBXO22, ANKRD60, COL6A3, DNMBP, CLMN, AP003550.1, DARS2, ENSG00000184220, TMEM187, HARS2, RFXANK,
OVOL2, PCP4, TRIO, CRADD, UBR1, KIAA0232, GUCY1B2, AGBL2, SLC27A1, E2F2, INPP5A, RRS1, ENSG00000256164, ATP1A1, MIEN1, DNAH12, RSRP1, TMEM14B-DT, BOLA3-DT, TAF6, LAMA5, ZNF25, MRPL50, HOXB9, MIR3912,
ENSG00000176124, TFAP2A, ZFP36L1, AC108134.2, SPHK1, PGAP3, AJ239328.1, NUMA1, CCDC97, UCN2, PRKAB2, FADS1, IL6ST-DT, DNAJB6P5, KCNJ14, APBB3, ENSG00000279886, HEXB, GTF2IP12, TMEM222, PRMT5-DT, CARD14, MRPS24, ITCH, L3MBTL4,
SANBR, PPIH, VEGFB, LINC00680, CTAGE10P, TOMM6, ACTR6, SUGT1P4-STRA6LP-CCDC180, IGSF3, ZNF891, HECW2, RSU1, CARMIL3, FAM86C1P, AFTPH, FXR1, STX5-DT, IQSEC3P3, RANGAP1, ZNF621, RNF32-DT, MIR153-1, UNC13B, SLC20A1, ENSG00000226314,
TM2D3, GID4, DNAJA4, TJP2, CDON, AC009403.2, MTOR, ENSG00000268750, ENSG00000279879, SCAF8, LINC02029, ARHGAP24, MIR486-1, RAB3D, NACA, NCAPG2, CTPS2, TIMM8B, ENSG00000272967, CEP68, RBM17, AC116036.2, CAMK1D, MRPS11, KCMF1,
TBXAS1, MT-RNR1, ENSG00000272660, CA12, ENSG00000259564, ANKRD65, ENSG00000185031, ATP6V0A2, H2AZ2-DT, FNDC1-AS1, C2orf15, MRPL49, ENSG00000227725, CMPK2, METTL14-DT, SETD2, STAM-DT, CYLD-AS1, ENSG00000260519, TBC1D8-AS1, TMEM18, SCMH1-DT, ENSG00000231802, ZNF395, GATAD2A,
ENSG00000257155, LAMTOR2, USP27X-DT, AP000936.1, AC016405.2, SMPD4, TCERG1P1, MAPDA, BID, ECPAS, RNF19B, ZNF10, TMEM225B, MYBL2, SLC25A5-AS1, ZNF587B, BAHD1, MB21D2, SNRPB2, LOC105370109, CALR3, HGS, RPS26, ORC5, ENSG00000159239,
ENSG00000151327, HSPB6, CKS1B, ATG14, COPE, CAST, KIF3B, IL17RD, TDRD12, PLAUR, ITGA1, AL139412.1, AC092803.1, BZW1, LOC100533643, NKAIN4, ENSG00000271200, ATP5MJ, EEF1A1P23, SNORD26, SON, NARS1, RBM34, NOD2, THAP5,
RNU11, RGS2, C2orf69P4, TBC1D10C, KATNA1, CIZ1, PVT1, SEPTIN7P2, RUFY1, FMC1, ZNF397, CST2, HEIH, CGNL1, AC010325.2, PAG1, AP001178.1, CADPS, SELENOK, AC012306.2, NUB1, SNORD56B, GCSH, ZNF652-AS1, ENSG00000277602,
BPHL, PPP2R5A, NSDHL, RNF125, LMX1B, CCDC138, FOXP1, RNU5E-1, ENSG00000237747, HLA-F, ENSG00000224988, USP48, XIRP1, ARMS2, SLC16A1, LENEP, SMYD2, PHYH, RORA, OR7E156P, MAPT, CEP41, HROB, SUGP2, GTF2H3,
MIR615, ECI2-DT, GTPBP4, ENSG00000223803, GMNN, ENSG00000259130, LOC124907890, LOC101929566, LOC105372988, LINC01411, ENSG00000166272, LOC100418888, WSB1, RNU6-951P, FLNA, LSM3, ANKRD6, SPAG7, NEMF, AL157813.1, FBXL6, RIMS4, SELENOS, AC078909.1, NPR3,
TGM7, PAMR1, LOC101927609, RUBCN, AURKA, ENSG00000237008, TBCB, TCF24, CLN8, RASGRF1, MPDZ, PHF3, GMFB, SMARCB1, AC009133.4, ENSG00000196295, BROX, UST, LNPEP, SLC25A19, OIP5-AS1, PCK1, ASTN2, GABPA, ENSG00000219681,
EID2B, UBASH3B, GLB1, EIF3H, VEZF1, SIX1, MT-ND4L, MCEE, SRSF8, SPRY2, PHB1, ANKRD17-DT, ARPC4, MAF1, DYNC2I2, FBXO15, FAT1, KLHL32, ENSG00000225530, IFT81, KIF1A, AP1M1, NAGLU, ENSG00000204003, CRISP1,
ENSG00000260537, ENSG00000259747, ENSG00000226886, UFSP2, FYB2, ENSG00000257052, DCAKD, NQO1, RABL2A, ALDH1A2, GPR180, IGHD4-11, NCBP2, UGT3A2, ABCC9, PIGA, DNAJC6, POLR1G, E2F6, LINC02475, TRAPPC2B, INTS6, APLF, ATP6V1C2, AARSD1,
RHNO1, ENSG00000280086, RBMS3-AS2, C1orf159, ABHD17A, TGIF2-RAB5IF, CPEB3, ADISSP, INTS7, LINC01970, ENSG00000259441, COL16A1, PPP2R5C, LOC646548, LOC101927687, RASSF8, COL27A1, TMEM144, ABHD16A, MIR6811, RNVU1-3, CISH, ENSG00000213763, DENND2A, CXCL13,
ENSG00000256632, CERT1, COPG1, RN7SL646P, ENSG00000283635, RPAP2, ZDHHC16, MRPS14, AC004839.2, VDAC1, PRKACA, MPRIP, ATF7-NPFF, AGA, MIER1, TBX3, CDKL2, PRKCSH, FKRP, ADAMTSL5, ENSG00000248587, SLC35B4, ZNF8-DT, ENSG00000252211, MIR4521,
AC108676.1, ENSG00000244301, RAD9B, MRM2, LOC124902453, ENSG00000237285, ZNF746, FCHO2, SNHG15, MUC20, TMEM234, HEATR5A-DT, SPCS3-AS1, PDZD2, ENSG00000227540, ENSG00000238287, LOC105372738, ZNF639, NUP107, ATP8B3, RXYLT1-AS1, ENSG00000253633, CAT, ZNF646, MLF1,
AL358472.4, ENSG00000271855, THRAP3, MELK, UBAC2-AS1, TVP23B, ENSG00000276784, GEMIN7, SRXN1, MRPS5, AC115622.1, ZNF514, ENSG00000258967, RIPOR3, HDAC7, KIAA1755, TMEM59, TCAF1, RPL23AP7, MKLN1, ENSG00000283310, STRA6, IL15, LRRC37A5P, WDR25,
BOP1, SQLE, ABCA15P, NPEPPS, MOB1B, ENSG00000228144, PDCL, ZBTB8B, ENSG00000255292, NRAV, LRP2BP, BOLA2P3, GRK3-AS1, AC093677.2, ENSG00000170919, ENSG00000280893, TTC14, MON1B, YAE1-DT, DPM3, ENSG00000259161, FBXW8, KCNA1, AP2B1, SLC44A4,
ENSG00000270177, ATP13A3, WWOX, PAXIP1-DT, ENSG00000257599, ANKRD16, AGAP3, TEX13A, ENSG00000280277, ACADSB, RBX1, CENPT, AVPR1B, PKP4-AS1, DOCK8, RNU6-1274P, ENSG00000280440, PARVA, WDR46, AC091564.2, MDN1, LRPPRC, ENSG00000234927, PURB, SEMA7A,
SLITRK3, AK6, ABCC12, SNORD25, ENSG00000267858, ENSG00000167774, AC015878.2, DNAH17, BCL6, FBXO24, MORF4L1, SPX, MIR4733, MFF-DT, NFE2, MIER2, TNFSF9, LINC02980, CCDC12, SLC25A11, Y_RNA, GDI1, TC2N, TTF2, NXPH2,
CCDC177, MXRA7, ENSG00000281501, RBM39, BTBD7, LINC00494, AL049780.2, TUBB, CPM, KTN1, RNA5SP65, YARS1, CSPP1, SNW1, MTCP1, CDCA5, ENSG00000169253, ENSG00000270980, PRR11, SYNJ1, RNASE4, ENSG00000223751, COG2, ZSWIM7, RNU7-10P,
TPM3P9, SPAG17, ZMIZ1-AS1, FO704657.1, MED10, NDUFA11, ENSG00000258728, ENSG00000260285, PCDHB14, GRWD1, MED19, LOC124900322, PRKAA1, KIAA0586, SMARCA1, NT5C3B, SNHG31, ERCC6L2-AS1, TMCO4, CROT, AKNAD1, ENSG00000180385, SLC22A15, AQP4, LOC100652758,
KRT85, ZBTB17, MSANTD2-AS1, GNB1, NAA60, FKBP4, TRIAP1, ZNF234, RAPGEF4, ST20, ANP32B, TMEM80, AKAP10, LINC00612, TSPAN19, TXNDC16, COL18A1-AS1, ADAM5, ZNF337, LINC02875, GOSR2, RNA5SP434, STRBP, ACTN1-DT, ENSG00000225871,
CD19, ZNF251, APTR, RHBDD2, UTP25, LOC124900311, SLC39A11, SCAI, HSD3BP2, RAB11A, NOL7, TXNL4B, ENSG00000254678, LINC00484, BTBD6, TMEM170B, AC079305.1, LOC105370489, AC009743.1, ENSG00000258924, RPSAP17, COPZ2, MAP3K10, CETN3, PSMC4,
HTR1E, MIR4644, ROBO1, MT-TY, ZNF570, TUBB2A, LYSMD1, ELK3, ENSG00000197692, ZSCAN25, KCNQ4, ENSG00000238279, TRIM68, MTIF3, CIB1, AC034102.6, ENSG00000230535, SNUPN, ZNF358, VBP1, TMEM41A, NDUFA9, TEKT1, MYORG, WDFY3-AS2,
AREL1, ENSG00000182057, MYRIP, GCSIR, ACTR1B, TAF7L, LOC105371240, GMEB1, GDPD1, ENSG00000274342, LINC03065, ZFYVE1, ZNF143-AS1, HBA1, RNF8, DNAJA1, SPRYD3, RRAGB, ABCF2, RSBN1, SNORD43, DCDC1, ENSG00000235816, TRCR1, SLC35A3,
PHAX, HDAC1, SEC14L2, NCLN, POFUT1, ENSG00000243501, ENSG00000259848, XXYLT1, LDAH, H2BC15, AC113192.1, RAD23A, YWHAE, ENSG00000224337, TMEM91, SMYD5, ARHGEF37, PAFAH1B3, SKIC3, FHL1P1, OGDHL, EFNA4, COBL, ENSG00000258311, MAZ,
NOAZFP, MRPS2, ENSG00000272662, APLP1, EEA1, TMEM51, TMEM123, CAPN1, LEFTY1, TANK, TMEM248, KCNH8, KRT23, CUL3, AL034428.1, ENSG00000254979, GAS1RR, ATP6V1E2, HINFP, RPSAP52, LIME1, RAN, ENSG00000259572, SCAMP3, GOLIM4,
LRRC74B, ENSG00000258971, ANGPTL4, PWP1, UBE2E2, PKD1L2, EXOSC3, CASP7, HSPB8, GGA1, RNASEK, CCL20, MRPS25, ENSG00000232022, RPL7, TP73, ATF5, ENSG00000256843, SIRT1, STOX2, GBP2, HTRA2, RAB36, ENSG00000279983, ABCF3,
ZNF598, RFC5, ENSG00000228236, NR2C2AP, ENSG00000237438, ENSG00000259132, NDUFB4P8, CBX4, ABR, PHLDA1, AP3M1, DISP2, AC108136.1, RAPGEF1, CNOT9, ELK1, XIAPP3, MSL2, AC020765.2, VPS37B, STX5, MISO1, UBE2E2-DT, AC068898.1, AC004825.2,
ZFP64, TRAPPC1, AMN1, THOC1, EML5, PLS3, ENSG00000260173, NUFIP2, SPDEF, IGSF9, LINC02212, FTSJ1, MED28P2, DYRK1A, ZIK1, ENSG00000258402, NEDD8-MDP1, DNAJC2, STOX1, SSBP1, C6orf163, RSPH1, ZNF622, IQCE, MTERF1,
ENSG00000232675, SULT2B1, LOC101927551, MS4A13, C3orf38, BCL3, RSPO2, OSGEP, ATPAF2, MIR3913-1, AVL9, GGH, WWTR1, AL139123.1, CPNE3, SUGCT, AL109610.1, MBP, SBNO2, PTPA, COMTD1, KLHL9, RAB6C, BSG, HBP1,
AARS1, LAGE3, CFAP70, ENSG00000237653, BUD13, CRBN, RNF14P3, RPS2, TSSK3, GYPC, TRIM3, APOO, SPTSSA, AC093732.2, DYNC1I2, LAPTM4A, TMEM237, AL049836.2, BBS7-DT, TMEM147, ZNF775-AS1, LCE1D, TRIM45, SORBS2, MIR6068,
ATP6V0D1, ENSG00000125514, FBN1, RPL37A-DT, ACADVL, LEMD1, NEDD4, MIR4727, ZP3, ZNF800, SNORD18B, MED26, ENSG00000219608, AL117379.1, AC093734.1, SLC9A2, AC017104.1, ZNF200, CA1, KLK7, RBM23, ENSG00000227491, AC074327.1, ARHGEF11, TEX2,
DESI2, LRFN4, EFCAB12, TJP1, ZNF750, ENSG00000274647, LAMTOR5, GABARAPL1, EIF3L, IFI35, SLC5A5, ATP6V1B2, PKD1L1, AC138207.4, KAT2A, RCOR3, ENSG00000236643, CEP135, ZNF79, ANKHD1-EIF4EBP3, ENSG00000269054, TRMT6, ENSG00000233492, MOCS2-DT, COL4A2-AS2,
LINC00853, ELMOD3, CGREF1, ENSG00000272822, DMKN, HPN, KDM5B, ADAP1, HILPDA-AS1, ZNF211, CCDC47, FOXP4, ACTR2, ENSG00000273432, COX5B, USP18, DCAF8L2, MSH6, AGBL3, AC010536.3, TMEM94, C1orf56, MEN1, CISD2, ENSG00000280220,
TMEM87B, CYP1B1, RN7SL672P, CARD8, FRMD1, TNIK, ENSG00000217643, SDF2, ENSG00000283182, LOC105372155, DECR1, USP5, PLXNA4, MEF2C-AS1, GPR176, NPRL2, WDR75, MAEL, HNRNPLL, SEC31A, ENSG00000259265, PDK2, AL353803.4, RYR1, ENSG00000224897,
ENSG00000259461, ANKRD36C, N4BP2L2, PLSCR1, NOCT, MINK1, SHC1, ENSG00000276991, CFAP68, HLCS, AC008957.3, SLC7A2, CAPZA2, FHIT, ENSG00000149557, IFT46, ITFG2-AS1, COL19A1, LOC107984574, GABRB2, CHRAC1, KYAT1, AGK-DT, ZCCHC7, CD24,
ATRAID, F8, ARHGEF16, ZSCAN5A, AC009117.2, CTNNA1-AS1, SEMA3B, CYB561D1, CD55, ZSCAN12, ENSG00000230682, DMAP1, CYP2C56P, HIST1H3C, GCDH, ANKRD17, LOC124900372, LMX1B-DT, MIR3143, DHX9, ZNF581, ENSG00000248521, ENSG00000245750, PIN1, ENSG00000273249,
ENSG00000105793, ENSG00000272894, NUDT16-DT, DZIP1L, HHAT, CENPO, SPG11, SLC2A4RG, MT-ND3, RUSC1, SEC22C, NINL, NECTIN3, NUSAP1, DDX11L5, CDCA8, MRFAP1L1, ENSG00000259867, MIR5696, AC108681.1, CTBS, MRPS28, PPM1N, AC107294.3, EIF2AK1,
NRG4, ENSG00000232786, RER1, CUEDC1, AL353708.3, SALL4P1, C8orf88, CFB, ZNF740, CREBBP, SDHD, MKNK2, S100A7P1, PWWP3A, MT-CYB, AP000255.1, SREBF1, SERINC4, ZNF805, PSMD6, RBM33, SLC51B, FBH1, ENSG00000273677, TMEM128,
PARP9, JARID2, DYNC1I1, LOC124901409, ATP11A, PACSIN2, MIR3649, FOXG1, LINC01743, AC104664.1, MLXIP, RAB35-AS1, MYO7A, CEP290, PTDSS1, CCDC137P1, ZNF146, KBTBD11-AS1, CROCC, GNAI1, PTCD2, DCTN1, NRCAM, HPS1, KCNH1,
CFAP410, ALG6, NECAB2, DHRS4L1, MAP3K20-AS1, USP30, SLC35A1, AC009126.1, AC016738.1, LRP12, ENSG00000251463, AC027644.3, CCNL1, NUP160, SEMA6A, RFKP6, TSPAN33, PRIM1, ICMT-DT, NAP1L3, CLDN14-AS1, RNY3, ATE1, LMTK3, ENSG00000280446,
AC004231.3, NOB1, XPO6, VGLL4, ENSG00000250115, CDKL1, ERMARD, CLK2, ENSG00000282718, LRP1, MIR1228, ENSG00000181511, RNU6ATAC18P, AKTIP, EIF3J-DT, ZNF606-AS1, AAMP, ENSG00000260170, SAMHD1, RABEP2, BICRA, CTAGE14P, ZHX2, USP12, TMEM123-DT,
RNU5D-1, DDX27, ENSG00000217612, SLC1A1, AC008443.4, LOC124902013, WBP11, HLA-C, SLC35A2, ENSG00000263146, C8G, BTBD19, TNR, RBM26-AS1, FSTL4, MIR200B, VPS13A-AS1, FBXL13, HELZ2, RNA5SP207, SLC6A7, TXLNA, LOC102724159, SNORD56, FANCM,
TRIM15, RPL23AP12, CAB39, DPH6-DT, PRKCQ-AS1, MCM2, EFCAB6, GOLGB1, ENSG00000230555, ENSG00000273189, CD300LG, MIX23, KRT18P7, TMEM230, DAPK3, FAM133A, AP001439.1, C2CD3, NUDC, CACNA2D4, TUBD1, C19orf25, AP3S2, MIR137HG, TMEM97,
LSM5, ZNF213, CCDC112, AC004594.1, PTK6, ENSG00000255551, CDH4-AS1, VSIR, ESF1, ENSG00000261202, ENSG00000226564, CCDC71L, ASXL3, ENSG00000255968, LINC03064, GOLGA2P11, CNPY4, SVOPL, ENSG00000205312, WDFY3, FIZ1, DIDO1, RB1, POLR1HASP, MRPS16P3,
GRAMD1A, VIRMA, PTGES3L, ZNF335, OFD1, HSPB1, HOPX, CTAGE7P, FIGNL1, DERL2, ANKIB1, ELP6, ENSG00000280257, ENSG00000235347, ENSG00000279497, SMAP2, ERCC8, MRAP, AL389889.1, XRN1, ENSG00000234071, SYNPO, APMAP, GTF2F1, TMEM131L,
SCD, ENSG00000115239, H4C3, AC244453.2, ENSG00000274740, HLA-H, CYTH1, ID1, ZNF286B, GNL3LP1, ENSG00000232943, RAVER2, AC242022.1, ZSWIM3, ENSG00000197536, AP3M2, MAD2L2, RGS19, DPPA3P7, UBE2G2, RPS20, RPL18A, MSANTD3, TMEM170A, ZNF112,
AHI1-DT, MIR544A, ARHGAP40, CSNK1G3, ENSG00000203761, ENSG00000249249, TMEM30A-DT, MZT2B, NCOA3, CLIC1, PLBD1, ENSG00000279271, MDP1, SMARCE1, MCM3, FITM2, HMBOX1, LBR, MIR4768, MGST2, FAM161A, ALDOC, YBX1, CNEP1R1, RASSF2,
CENPCP1, NRXN1, LOC124901405, INTS13, ATP8A1, CLEC2D, INTS10, AC018755.1, GOLGA4, HYAL3, UBE2R2, ENSG00000257622, ENSG00000205464, RFXAP, ENSG00000252408, CCNO, AC005614.1, ETFRF1P1, ARPC2, SRI, ZNF462, CTSA, EPHB1, AC009522.1, ENSG00000282206,
MALT1-AS1, STYXL1, ARAP3, OVOS2P, UBE2Z, NTMT1, AL031600.3, TMCO1, P2RY6, ZNF22-AS1, MYO9A, ENSG00000225979, MMP11, DPM2, HDAC6, CACNA1D, KRTAP5-11, PCNT, RBM27-POU4F3, AC100778.3, PCED1B, MTHFSD, TEX26-AS1, ENSG00000250727, DCUN1D1,
ENSG00000237361, DDI2, SUN1, ACTR10, SERTAD3-AS1, MYH9, MECR, MAP3K19, HEG1, SHROOM3, ENSG00000235166, FBXL2, CALHM6, RPL13A, ALG1L9P, ST6GAL1, MPLKIP, AL008718.2, CDHR2, MTCL2, PBX2, PLAGL1, SLIRP, RNF216, MAFG-AS1,
ENSG00000246250, PRRC2B, LINC01572, TNFRSF10B, ENSG00000230438, MCRIP1, UBXN2A, RSL24D1, TMEM131, STEAP2, TM9SF4, ONECUT2, DSTYK, RNF170, LOC124904701, FAM204A, ENSG00000236343, WDR5, AGPAT1, KCND3, ALDH1A3-AS1, LINC01353, FRS2, CGAS, LOC105379301,
MFN2, ENSG00000234336, INTS12, ATF7IP2, EFEMP2, HERPUD2, RPL21P33, ENSG00000256028, SFXN2, ESYT1, LMBRD2, WASIR2, SMURF2, LZTFL1, H4C13, FGF5, OTX1, AP005329.3, MESP2, CRIPTO, R3HDML-AS1, ENSG00000257878, MIR1289-1, FOCAD-AS1, MRPL13,
ZNF37A, RN7SL623P, EEF1A1, ZNF501, SLC30A5, ENSG00000265257, RNU6-1028P, ABCD2, MIR3914-1, C12orf43, ARID1B, AC093503.1, ZWILCH, MIR7-3, RPL13AP16, ACTB, ENSG00000278934, MRPL45, GNA14, ENSG00000250599, COQ8A, PASK, FOXJ1, RNA5SP88, PARM1-AS1,
RASSF8-AS1, ENSG00000215067, PRDX1, GON7, SUB1, ZNF684, SNORD24, LRRC56, LINC01322, NOL4L, OR5D15P, CHODL, NKILA, DERL1, TAFAZZIN, AC011466.1, EEF1G, EGR2, NOTCH1, AC109349.1, ENSG00000262879, LTBP4, ENSG00000239523, CYP51A1-AS1, ENSG00000282988,
GIPC2, PITPNC1, MROH1, NRG3, FRY, DYRK3-AS1, TRMT13, SOCS4, YAF2, RFX4, COPS2, ENSG00000250359, PHF11, AC245052.1, PKM, HMGN2P22, EMC1, OR7E14P, LOC100506937, DKK1, PKD2L2, TRIM39, TOR3A, RTF1, ENSG00000267334,
KICS2, GVQW3, SYNGR2, RELB, KIAA0513, VAMP7, PRICKLE3, NFYA, TIMM44, BTF3L4, DIP2C-AS2, HINT1, NUBPL, CCDC171, SNORD92, NOXA1, MMP7, COL2A1, CATSPERD, METTL4, ENSG00000272931, MLLT6, GTF2IRD1, ATP5F1B, TRAPPC5,
KMO, ENSG00000246263, CCDC59, N4BP3, KRT18P38, VPS35L, DUSP2, CFAP36, VRK2, MCM4, SIGLEC6, SRSF4, C19orf38, ABI2, ENSG00000225122, ENSG00000265136, NHP2, ENSG00000241043, CCDC122, NDUFA9P1, NFAT5, ELOA-AS1, MAP1LC3B, LOC124900203, THAP7,
AC113398.2, NAB2, WDR77, LOC124903372, KIFC3, TUSC1, AL450306.1, ENSG00000237301, ENSG00000234233, AC020978.4, PARS2, STEAP1, AC096649.1, RORC, ENSG00000223982, LINC00886, RND3, AC026691.1, ENSG00000253915, GPR137, RNU6-110P, GBA1, ENSG00000259217, RAB11FIP5, FAM237B,
KMT2C, FERMT1, ENSG00000233677, MIR5588, TMEM62, LINC00189, MSANTD4, SLC9A6, PARL, BNIP1, ENSG00000228015, AC023509.3, CRLF3, VPS33A, SLC25A36, DNMBP-AS1, ABCG1, NEDD8, PCSK9, CDK5RAP3, RCC1, INKA1, KCNMB3, NCAM1-AS2, FHL1,
OLR1, METTL18, ENSG00000255136, PTPN21, CWF19L1, MEST, STN1, ZNF420, STARD3, GTF2E2, DHFR2, CROCCP2, VPS36, CCDC90B, CCDC146, AL365436.2, ABL2, HINT3, MEA1, CYP4F44P, NDUFA3, PLEKHG2, NIFK, ABHD3, AC245100.6,
AP001970.1, PCNX1, ZNF706, PTPN12, ATF7IP, SH3PXD2B, ENSG00000283653, AKAP11, PARD6B, MYH9-DT, POLD3, MED30, TASOR2, CPNE8, PDLIM1, TMEM41B, MFF, ZBTB41, ZNF543, ARID1A, PDXDC1, PINX1, DNPEP, KASH5, LINC01888,
AP2S1, AL451069.2, ENSG00000226864, CDC42SE1, C15orf40, SKP1P4, PPHLN1, LEPR, HSPB9, MRPL3, DPY19L4, DERA, UIMC1, CUX1, CLSTN3, STARD6, NT5DC2, RELT, TFR2, ENSG00000244619, MRPL15, C1orf87, PFKL, METTL25B, ADD1,
TSNAX, ENSG00000235967, RRM2, AC112219.2, CRYL1, ENSG00000228958, TPPP, NAPRT, GPKOW, FXR2, EXD2, UBB, MIR4638, KIF1B, TMEM59L, ENSG00000253784, ENSG00000137843, ZFP30, ENSG00000260927, LGR5, TAF9, BAZ2B, RHOBTB3, LINS1, TBX6,
AL683813.1, ENSG00000267384, GUK1, KIAA1328, APBA3, NBR1, STK4-DT, ZNF655, ABCB1, ENSG00000245958, ENSG00000235808, SNX5, ENSG00000228242, LRRC28, CAPN7, GPR160, HIC1, C9orf43, PLCXD2, PIGO, KRCC1, UQCC3, PDZRN3, ZNF302, HCP5,
PUS7L, STIP1, RNU7-12P, MIR3663, SBF2, SSR4P1, SPEG, ENSG00000254635, ZNF384, ARMC5, JKAMP, RASSF3, ENSG00000226043, KCNJ15, SLC5A3, ENSG00000235013, EGFL8, NAV3, SEMA6C, KIF15, BEND3P2, KRIT1, ENSG00000231170, ZNF227, ENSG00000231840,
TBC1D4, PNRC2, LTA4H, AC009097.4, RBM47, ENSG00000236816, LINC02643, PCLO, TNIP2, NAA25, POMZP3, PPIL3, ENSG00000249013, AC007014.1, MSMP, AC007250.1, DENND1A, KCTD21-AS1, COIL, PARD6G, AC051649.1, DUSP12, PIANP, MTHFD2P3, MIR320B1,
RSPH14, MT-CO1, DTX1, USP7-AS1, KRR1, EMC8, EIF6, SCARB2, ABHD14A, LINC02837, ENSG00000230952, PKMYT1, USP14, GSAP, SNX14, EEF2K, TMEM17, ZNHIT1, ATP5MC3, ZNF140, TRMO, TANGO2, VCPKMT, KHDRBS1, ZNF641,
MARCHF9, ENSG00000237879, MAN1B1-DT, PPFIA3, PLK2, RUSF1, MACC1-OT1, RNU6-258P, PCNX2, AC126763.1, PEX2, TOMM34, ENSG00000226025, ZNF35, FAM151B, CASK, CHAMP1, SLC30A4, PICK1, FOXN3, PKP4, PIGU, EGR4, TIA1, EYA1,
LOC728488, SNAP23, SIRPB2, ARSK, C1QBP, HJURP, AC011676.4, PCDH9-AS2, LOC101928924, PDCD6, ENSG00000270859, UNC93B6, ENSG00000233891, ANKRD45, SCAANT1, RNU6-993P, FN3KRP, CELF4, HMGCLL1, NKIRAS1, AL359555.1, SLC12A8, VPS8, RPS2P8, ZNF680,
EPOR, FGD4, ENSG00000279840, AFF1, VAV3, GPR137C, DTD1, DHX15, AP001432.1, PRDM5, AFG2B, ENSG00000272523, SRP14P5, ENSG00000272145, CHMP3, H2AC12, SURF4, LRRC42, BRD4, PLXDC1, ENSG00000263917, JAKMIP1, PGGHG, RRM2B, AC007493.2,
UBE2T, TRNT1, XPO1, SLAIN1, CLTA, RPGR, MMP20, COMMD4, AP001160.2, PPIL2, RMDN3, KBTBD11-OT1, AC242426.2, TBC1D15, NDUFC1, ENSG00000220139, BEGAIN, PTDSS2, SNAP47, AC006116.6, H4C4, UBASH3A, PEX1, EIF2B4, POLK,
ENSG00000124593, POR, ENSG00000182625, ENSG00000260233, CFAP53, SAR1B, ZC3HAV1, ENSG00000279086, DIS3L, PTMS, MAEA, LTBP2, LRRC37A3, ZNF37BP, SEPHS1P6, SLC25A24, GTF2A1-AS1, ENSG00000275944, TEAD1, PAAF1, MRPL58, SLC9B1, AP5M1, ENSG00000228917, FAM151B-DT,
PRH1-PRR4, KHSRP, SLC25A25, COA1, ECT2, ENSG00000254929, AC108488.1, ALKBH7, CMTM1, GDPD4, DAZAP2, AC145285.6, PRSS27, ENSG00000255073, RNU7-27P, ZNF232, TMEM208, TYMS, SEPTIN2, ALDH3A2, MMP24OS, SLC25A5P1, LCE3A, RRN3, ABHD4,
ARL15, ARAP1, OSBPL7, LOC101928053, DDX59-AS1, CYB5D1, ZMPSTE24, CIAPIN1, MRFAP1, PCM1, TXNDC17, LIMD1, SLC44A3-AS1, FYN, ANAPC16, LOC390251, FBXL9P, ENSG00000272721, MAP1LC3A, ENSG00000283143, AC010201.2, AC073896.4, AL034349.1, RRS1-DT, LOC124906712,
ENSG00000259557, H3C11, RNASE11, ZNF445, KIAA1671, CDC7, AC009229.1, TMEM167B, SPNS1, PDE4A, PPP1R3F, LRRCC1, MIR6879, FBXL19, LGALSL, AP002478.2, IGLV2-28, ZDHHC21, PTPN23, DNAJC18, HAX1, PDF, MIR7974, DHRS7, CCDC126,
MYO9B, IQCH-AS1, EXTL3, TMA16, GRAMD1B, TAMM41, RFTN2, RTRAF, ENSG00000231668, ZSCAN9, ERCC1, MFSD2A, TMEM109, AL353732.1, PSMG4, ZDHHC2, STRN3, ENSG00000253912, TRAM2, ANAPC10, CSRP1, SIPA1L3, HAUS5-DT, COPS7B, FCGR2A,
CFDP1, ENSG00000275312, SCHIP1, SP110, TPI1P2, PGS1, ASXL1, ALAS1, AL391988.1, AL354707.1, LIMS2, ENSG00000251298, MEX3A, PRDM15, MAN1A2, RNF214, EXOSC6, BTBD1, CA5B, AL139384.2, AL512598.1, TSC2, DDX42, RNF213, ATP2B2-IT1,
SPOPL, ENSG00000262660, PAEP, TARS3, EXD3, MTMR1, ASCC2, UNC79, MATCAP2, PDE4DIP, MAP7, ENSG00000188002, UBP1, ENSG00000197912, BIRC5, GIPC1, ADGB-DT, FAM222A-AS1, RPL18AP3, SLC39A13, SLPI, FGFR1OP2, PSAT1, SPPL3, AL353708.1,
LINC01359, RHOG, SETBP1-DT, LRRC63, ENSG00000255900, DACT3, CHMP6, ENSG00000259983, ENSG00000282381, TSKU, AMZ2, RNF115, USP4, SH2B2, PSMG3, AC026369.2, PPM1F, CRYZL2P-SEC16B, ENSG00000213080, XPNPEP1, SIRT3, LINC02613, DIO2-AS1, GLRX5P3, AP000942.2

Factor: HSF1 (heat shock transcription factor 1)
